# Persistent cavum septum pellucidum

Organism: Homo sapiens
Source: DisGeNET, all sources
Class: Finding

Score 0.1 to 0.3 (17):
- CTBP1 (C-terminal binding protein 1)
- LETM1 (leucine zipper and EF-hand containing transmembrane protein 1)
- MUSK (muscle associated receptor tyrosine kinase)
- PIK3CA (phosphatidylinositol-4,5-bisphosphate 3-kinase catalytic subunit alpha)
- PTCH1 (patched 1)
- NKX2-1 (NK2 homeobox 1)
- WHCR (Wolf-Hirschhorn syndrome)
- NSD2 (nuclear receptor binding SET domain protein 2)
- PCGF2 (polycomb group ring finger 2)
- CPLX1 (complexin 1)
- SPECC1L (sperm antigen with calponin homology and coiled-coil domains 1 like)
- FOXP1 (forkhead box P1)
- FGFRL1 (fibroblast growth factor receptor like 1)
- RNF125 (ring finger protein 125)
- PACS1 (phosphofurin acidic cluster sorting protein 1)
- NSD1 (nuclear receptor binding SET domain protein 1)
- TUBB2B (tubulin beta 2B class IIb)

UMLS: C1840380
